# cellular extravasation (GO:0045123)

Organism: Mus musculus
Source: miEAA, GO Annotations indirect mature

microRNAs (14):
- mmu-let-7b-5p
- mmu-let-7e-5p
- mmu-miR-125b-5p
- mmu-miR-19a-3p
- mmu-miR-207
- mmu-miR-296-3p
- mmu-miR-298-5p
- mmu-miR-324-3p
- mmu-miR-342-3p
- mmu-miR-343
- mmu-miR-3473c
- mmu-miR-34b-5p
- mmu-miR-351-5p
- mmu-miR-377-3p
